Organism: Homo sapiens
Source: Harmonizome dataset PFOCR Pathway Figure Associations 2023
Set type: pathway

Genes (10):
FOS JUN TSC2 FRK GRB2 CDC42 SRF MDM2 BAD ADM

Set: PMC2494808__F3
Graphical representation of connections between receptors and pathways implicated in NTS baroreflex modulation by pharmacological studies (Pathway Figure Optical Character Recognition, )
Study: PMC2494808
Link: https://pfocr.wikipathways.org/figures/PMC2494808__F3.html
